microRNA set: Glucocorticoid
Species: Homo sapiens
Database: miEAA, SM2miR mature

microRNAs (37):
- hsa-miR-100-5p
- hsa-miR-10a-5p
- hsa-miR-125a-5p
- hsa-miR-126-3p
- hsa-miR-139-3p
- hsa-miR-140-5p
- hsa-miR-142-3p
- hsa-miR-145-5p
- hsa-miR-146a-5p
- hsa-miR-146b-5p
- hsa-miR-147a
- hsa-miR-150-5p
- hsa-miR-155-5p
- hsa-miR-15b-5p
- hsa-miR-16-5p
- hsa-miR-181a-5p
- hsa-miR-195-5p
- hsa-miR-19b-3p
- hsa-miR-203a-3p
- hsa-miR-21-5p
- hsa-miR-214-3p
- hsa-miR-222-3p
- hsa-miR-223-3p
- hsa-miR-27a-3p
- hsa-miR-29a-3p
- hsa-miR-29b-3p
- hsa-miR-29c-3p
- hsa-miR-323a-5p
- hsa-miR-339-3p
- hsa-miR-342-3p
- hsa-miR-34a-5p
- hsa-miR-361-5p
- hsa-miR-489-5p
- hsa-miR-502-3p
- hsa-miR-93-5p
- hsa-miR-99a-5p
- hsa-miR-99b-5p
